autosomal dominant intellectual developmental disorder 60 with seizures
Caenorhabditis elegans, Alliance of Genome Resources disease annotations

An autosomal dominant intellectual developmental disorder characterized by global developmental delay apparent in infancy, followed by onset of seizures in the first years of life that has material basis in heterozygous mutation in the AP2M1 gene on chromosome 3q27.

Identifier: DOID:0061050
Synonyms: autosomal dominant intellectual developmental disorder 60; autosomal dominant mental retardation 60; autosomal dominant mental retardation 60 with seizures; intellectual developmental disorder 60 with seizures; MRD60
Parent terms: is a autosomal dominant intellectual developmental disorder; is a epilepsy
Evidence codes: IEA electronic annotation

Associated genes (1):
- dpy-23 (AP-2 complex subunit mu): implicated via orthology, IEA based on AP2M1 (Hsa)
